GO term: regulation of transcription by glucose
Species: Aspergillus nidulans FGSC A4
Database: Gene Ontology annotations
Description: Any process involving glucose that modulates the frequency, rate or extent or transcription.
Identifier: GO:0046015
Parent terms: is a regulation of DNA-templated transcription
Aspect: biological process
Evidence codes: IBA biological aspect of ancestor

Genes annotated directly (1):
- ANIA_05871 (25S rRNA (adenine645-N1)-methyltransferase): involved in, IBA
